GO term: regulation of skeletal muscle acetylcholine-gated channel clustering
Species: Rattus norvegicus
Database: Gene Ontology annotations
Description: Any process that modulates the frequency, rate or extent of skeletal muscle acetylcholine-gated channel clustering.
Identifier: GO:1904393
Synonyms: regulation of skeletal muscle AChR clustering; regulation of skeletal muscle nicotinic acetylcholine receptor clustering
Parent terms: is a regulation of receptor clustering
Regulates: regulates skeletal muscle acetylcholine-gated channel clustering
Child terms with annotated genes: negative regulation of skeletal muscle acetylcholine-gated channel clustering (1); positive regulation of skeletal muscle acetylcholine-gated channel clustering (9)
Aspect: biological process
Evidence codes: ISO sequence orthology; ISS sequence or structural similarity

Genes annotated directly (4):
- Fzd9 (frizzled class receptor 9): involved in, ISS; ISO
- Sorbs1 (sorbin and SH3 domain containing 1): acts upstream of or within, ISO
- Crkl (CRK like proto-oncogene, adaptor protein): acts upstream of or within, ISO
- Sorbs2 (sorbin and SH3 domain containing 2): acts upstream of or within, ISO

Further genes annotated to more specific terms (9):
- Agrn (agrin)
- Dag1 (dystroglycan 1)
- Lama1 (laminin subunit alpha 1)
- Lamb1 (laminin subunit beta 1)
- Lamc1 (laminin subunit gamma 1)
- Lrp4 (LDL receptor related protein 4)
- Mesd (mesoderm development LRP chaperone)
- Musk (muscle associated receptor tyrosine kinase)
- Ptn (pleiotrophin)
